Organism: Homo sapiens
Source: Harmonizome dataset GeneSigDB Published Gene Signatures
Set type: PubMedID
Association: gene-PubMedID associations by PubMedID of publication reporting gene signature
Measurement: association by data aggregation

Genes (27):
- SEMA4C (semaphorin 4C)
- FLT4 (fms related receptor tyrosine kinase 4)
- RAP2B (RAP2B, member of RAS oncogene family)
- RPL39 (ribosomal protein L39)
- PTPN2 (protein tyrosine phosphatase non-receptor type 2)
- LTBP2 (latent transforming growth factor beta binding protein 2)
- RPL5 (ribosomal protein L5)
- BICRAL (BICRA like chromatin remodeling complex associated protein)
- FDCSP (follicular dendritic cell secreted protein)
- LRRFIP1 (LRR binding FLII interacting protein 1)
- SPEN (spen family transcriptional repressor)
- PIGR (polymeric immunoglobulin receptor)
- ALDH9A1 (aldehyde dehydrogenase 9 family member A1)
- TMEM123 (transmembrane protein 123)
- SIDT2 (SID1 transmembrane family member 2)
- SLC25A37 (solute carrier family 25 member 37)
- MKI67 (marker of proliferation Ki-67)
- FOXP1 (forkhead box P1)
- UCP2 (uncoupling protein 2)
- KLHL9 (kelch like family member 9)
- SNX18 (sorting nexin 18)
- NMI (N-myc and STAT interactor)
- PDLIM4 (PDZ and LIM domain 4)
- CALM1 (calmodulin 1)
- CIRBP (cold inducible RNA binding protein)
- RTL6 (retrotransposon Gag like 6)
- EEF1D (eukaryotic translation elongation factor 1 delta)

Set: 19936789-Table1
Study: PMID:19936789
Link: http://genesigdb.org/genesigdb/signaturedetail.jsp?signatureId=19936789-Table1
